Factor: ZBTB33 (zinc finger and BTB domain containing 33) (part 5 of 6)
Species: Homo sapiens
Database: GTRD 20.06
Method: at least one ChIP-seq meta-cluster of the factor in the promoter, -1000 to +100 bp from the transcription start site

Bound genes, continued:
ENSG00000229766, IFITM2, PPP1R9B, ENSG00000254013, AMOTL2, RNU11, PSMB8, GCFC2, RBM38, ZNF416, DNAJC12, BATF, HELZ, GFOD3P, ENSG00000279396, ENSG00000216775, BBS1, AFG2A, DBF4P2, GABRA3, ENSG00000279673, UFM1, WDR45, SNX6, DPP6,
ENSG00000275871, PTEN, UBE2A, ENSG00000254481, BLOC1S6, AP003096.1, DEDD2, HNRNPK, C19orf33, HACD3, COIL, AP002478.2, LOC124900637, ENSG00000220960, SLC19A1, MYO15B, LOC101929566, S1PR5, TRDMT1, FBLIM1, ENSG00000270598, ENSG00000258674, AC243547.2, TK2, OVOL1-AS1,
MAFB, CREB5, SAMSN1-AS1, AC024337.2, ACTN1, ENSG00000215467, Vault, ELFN1, PPM1N, ENSG00000255513, MIR7845, ENSG00000255949, LRATD1, ZNF225-AS1, TTC27, SPEF2, ENSG00000179277, STRADA, ASGR2, AC099518.2, AQP5, CPS1, ZNF552, GLE1, ZNF236,
AC058791.1, SPATA12, RN7SL470P, DCUN1D1, MEX3C, WHSC1L2P, PEBP1, MYO1B, COL6A4P1, CFAP97, FO393419.2, HOMER2, DCTN1, CCDC24, CYP2C8, UQCC5, TM7SF2, TDRD12, CKM, ADORA2A, ATXN1L, ENSG00000227110, SLC11A1, ENSG00000226701, PLEKHA3,
APOB, ENSG00000268750, RSPH9, PRDM11, ENSG00000264545, ABCA9, ZNF821, PRR5, MIR4493, POC1A, AL136301.1, AL162741.1, WDR46, POLR2J2-UPK3BL1, AC002310.4, PPP2R3C, CAPZB, PIGB, SKAP2, DYNLT2, ENSG00000229539, GATM, ENSG00000277599, SBNO1-AS1, SNRNP40,
DYNLT5, ENSG00000234961, SUPT7L, TDRD15, ALOX5, ENSG00000266256, NUCB2, NLGN3, ATG5, TIMM8A, ARMH1, CROCCP1, TXLNB, ACTG1, MRPL13, ENSG00000257379, SNRPF-DT, RASSF7, NFIA-AS1, KLHDC7B-DT, AL358937.1, LINC01317, SAMD10, CFAP92, IFI16,
HMOX1, ATR, PRR4, NANS, IFRD1, LOC101929609, LINC02766, NUDT14, PCNA, AC243585.2, GPR35, RAB5A, CCDC74A, RPS6KB2, CIB2, ENSG00000228624, CYP27A1, SPRED3, MINDY3, MIR6815, STMN1, ENSG00000237590, STK11, DHX40, LXN,
FAM131B-AS2, SPAST, RPL30P12, IRF2BP1, SEZ6L2, ZNF570, GIP, LINC01531, GSTZ1, ZNF587, ENSG00000237017, ENSG00000267336, SC5D, AL031587.2, LRRIQ1, TEX10, BTG2, SHOC2, SPON2, ENSG00000269859, LIFR, SORBS2, CFAP43, PLPP5, RBM46-AS1,
RNVU1-4, ATP6V1FP1, RN7SKP206, AL391069.3, SNX5, SDHAP3, EXOSC7, FXR1, GOLIM4, ZEB1-AS1, SIX3-AS1, LINC01572, P2RX6, ENSG00000253819, ENSG00000280987, LHX2-AS1, PIEZO1, ENSG00000272524, PPP4R3B, ENSG00000260909, LINC00662, GRB10, MCAM, PTP4A2, LMBR1L,
NUDT2, LOC101929536, NFKBIL1, ENSG00000278998, SKIDA1, ENSG00000196205, COL4A2-AS1, TAS2R13, FUT8, TULP3, EMC1-AS1, SGO2, DOC2A, ENSG00000280153, LZIC, TEKTIP1, SYT7, PPM1A, ATG16L1, DENND1A, EIF4EBP2, ARHGEF37, RN7SL499P, CDC42SE1, RND2,
TMEM100, GAP43, API5, ENSG00000283108, BTN2A3P, YME1L1, ENSG00000262099, ZNF343, PLEKHG6, HFE, HELB, DNMT1, ENSG00000264914, ENSG00000228816, MIX23, FDXACB1, TATDN1, TMEM44, HSPH1, AC012668.2, LOC285804, TMCC1, ENSG00000226243, NR4A1AS, MIR3178,
TET2, SLX9, AC093668.2, FEZ2, SNORC, C17orf75, RAB43, TMEM165, NDUFA11, FSTL3, ANO9, ENSG00000248796, FUT5, AC012358.3, CC2D1A, LOC124901582, KDM5C, ENSG00000168852, MAP3K8, ENSG00000236352, FBXL19-AS1, ENSG00000279430, CEP85L, TRIM37, LTBP2,
SCML2, KDM7A, ADPRM, SUPT20HL2, GPD2, CAPZA1, CRPPA, IFTAP, DAG1, MED29, MVD, MBTD1, HSD17B11, ENSG00000255139, XPO7, ENSG00000253695, DLG2, UCHL1, TARDBP, EXPH5, RN7SL32P, CLDN10, CRYBA2, LOC100420057, PEF1,
MKS1, AKT1, GLT8D1, ZDHHC16, SLC7A11, CD79B, STX18-AS1, RNF32-AS1, EPB41L2, MATK, PARP8, UPF3A, ZNF511, RIPPLY3, AC009053.2, ENSG00000166272, ENSG00000279598, SLC24A1, LPXN, THAP5, CFAP119, MYCL-AS1, SEC31A, PHF7, RNU1-38P,
WTIP, MSH2, NPAS3, ENSG00000213087, ADH4, ENSG00000223812, ENSG00000233766, RIPOR2, LPIN2, COPE, PITPNA-AS1, ACP2, MED23, EXOC6B, LOC112268198, CXCL16, PTPN11, ENSG00000232504, FUT3, ENSG00000272502, HSPD1, FAM20C, ZNF525, LCN2, ZNF582,
AC142472.1, KAT8, ENSG00000223768, IGF2, AC083843.2, APPBP2, CDK5RAP1, AC010997.3, AMBP, ENSG00000179967, BLVRB, GNS, WBP2NL, AIFM1, PFDN5, KLF11, MN1, FADD, OBSCN-AS1, LOC105371789, APOBEC3C, PTPDC1, MRPL2, TREX1, AC090607.5,
ENTPD7, ZNF667, PRDX5, RABGGTB, LINC02831, ZNF710, ENSG00000224447, ACSBG2, GLTPD2, CYP1A1, ENSG00000225760, SRPK2, LINC02282, PACSIN1, P2RY11, ENSG00000255432, KMT5C, SELENOK, FABP6, AGAP2-AS1, AC127002.2, LINC00954, ENSG00000244301, ZC3H12D, GNPNAT1,
ATP5F1B, TMEM143, ENSG00000258605, LINC02160, AC105206.1, ENSG00000258623, CMTM8, ENSG00000215006, DTWD1, LINC02453, MAP2K1, SLC20A2, DCXR, RHOBTB3, TULP2, ENSG00000278876, LSM14B, AC100786.2, LOC124904048, AC068898.1, TBC1D9B, ZNF394, C19orf48P, TCFL5, LOC101927993,
SREBF2, NAPSA, CYB5R3, EGR3, LOC105369885, SHISAL2B, MIR4656, BUB3, RAB33B-AS1, SF3B1, RPL35, NUCKS1, ZFP62, LDLRAD4, CD2AP, CCL28, MIR6881, ABRAXAS2, CXCL6, SMAD6, LDLR, CRYBB2P1, SLC6A16, AL772202.1, HOXC11,
TOMM6, RECQL5, SETX, Z99755.2, CIT, NOP16, MIIP, ENSG00000238150, RNU6ATAC4P, SLC7A8, GTPBP3, LINC02275, AC091152.2, ENSG00000277108, ENSG00000263096, PARP16, MTSS1, RNU6-362P, CARS1, ENSG00000259595, AL008582.1, RPL7AP77, POLA1, ENSG00000159239, Z99774.1,
NUTM2B-AS1, CCDC167, ATRN, FBXL20, MIR1538, AL390816.1, ENSG00000268173, CYSTM1, POMT1, HSPA14, AL022328.1, CORO7, ARIH1, RPL9, NR2F6, ALDH4A1, CDHR2, CPB2, ENSG00000123870, ICAM2, CCAR2, TTC5, ENSG00000225806, ENSG00000273217, AC079447.1,
C2CD5, ENSG00000280248, RARG, AC025287.2, GRIN2C, STUM, KCTD13, COG4, LINC00921, VDAC3, ENSG00000144158, POLRMTP1, TMEM97, RNF216P1, LENG8-AS1, DDAH2, AL139246.5, MGAT1, ENSG00000228979, IP6K1, EPS8, PUM2, OR7E12P, AGPS, ALDH9A1,
CZIB, MICU2, ZNF555, ENSG00000231170, HSPA4L, NUDT13, PWWP2A, HCFC2, HCCS, SPIRE1, ATP6V0E2-AS1, AC002550.2, MEIS1, RAD50, WDR83, FLNC-AS1, TBX6, LOC124906140, FRMD8, NEAT1, VPS33B, AL353708.3, EXD1, STXBP2, NFATC2IP,
GIGYF2, HNF4A-AS1, ERBB3, HSPA1A, CEP152, MEN1, FHDC1, DARS2, ADHFE1, LINC01234, ENSG00000273047, RAD9B, ENSG00000256661, CASKIN1, KRABD2, ENSG00000229862, EXOSC9, LOC105374308, CDKN2AIP, TFB2M, FCER1G, EXTL3, MIR1910, PVT1, ENSG00000279257,
ATP8B1-AS1, ENSG00000253047, ENSG00000257570, AC044839.2, NAGPA, VCPKMT, TAB3, RAB6D, PLA2G2A, ENSG00000226864, ENSG00000254536, PMVK, CEP41, CAB39, LOC101927793, SNORD17, TSC1, EXOSC1, GAPDHS, DNAAF4, ENSG00000216285, ENSG00000204709, PTGER1, ACP6, TUBE1,
THOC5, WDR37, BRSK2, RD3, ENSG00000233543, ZNF629, UBA52, MTND6P4, ENSG00000237419, PDE4C, ENSG00000240970, IQCK, CENPK, ENSG00000280607, WDR64, CYP21A2, HAT1, VAMP4, TRANK1, SMDT1, ETS2, BCL11A, CTBP1-DT, ENSG00000250634, HADHB,
SNORD118, C3orf70, SAV1, ARRDC2, CCND3, MYO18A, LOC100505942, ENSG00000111850, TMC1, ZBTB17, ALG1, LRIG2, TMEM33, NUP160, ZNF251, NDUFC2, AC008763.1, ENSG00000264772, INCENP, RN7SL497P, RNA5S6, PKD1P6-NPIPP1, RIPOR3, NFATC3, DIMT1,
CHMP7, MRPS34, AC069366.2, LRP8, RALY, ENSG00000255606, BNIP2, ENSG00000270666, ENSG00000267179, FBXW11, DPH5-DT, ENSG00000263345, AC131009.3, SRGN, RAP1GDS1, MAPRE1, RHCE, SRGAP3, ENSG00000258493, KLHL22, ENSG00000279063, ZNF329, GALNT11, LINC01134, SRP68,
KCTD21-AS1, ZNF475, MSH5-SAPCD1, SAXO2, FAAP24, TRAM2, RNU6-210P, RNGTT, SLC2A2, AC080013.5, MIR6819, FBXL6, COQ4, SERPING1, UQCRFS1-DT, PCMTD2, TMEM8B, RNF34, AC004771.3, AL358933.1, ASPSCR1, FANCL, PIK3C3, ENSG00000280277, ENSG00000261427,
CDC25B, LUZP1, ASPM, C2CD3, MT-TI, IL1R1, DUSP10, DUSP3, RN7SL684P, KCNH2, CLDN9, OSGEPL1-AS1, RPS4XP16, OR2W1-AS1, FOXD3-AS1, ENSG00000198211, MT-ND2, PRDX2, LOC105370777, VHL, ATP8A2, TNFRSF10B, CDC42BPG, ENSG00000196951, STXBP5-AS1,
PIGL, SH2D7, NDUFA13, RASSF4, LRRC37A15P, PTGS2, TMEM184B, SULT2A1, LINC03146, PLG, DLK2, CEP57L1, SNIP1, NIPSNAP2, STK4, AC005537.1, BORCS6, PIK3CD-AS2, GCGR, ENSG00000248977, LOC124901405, GFM2, RC3H1, ENSG00000272523, PSMG3,
DDX11-AS1, MTRF1L, MCCC2, MAFA, CYP8B1, ZNF420, GATD1-DT, AC015726.2, EVA1A, NTSR1, ARFIP2, ENSG00000226580, LRRC58, MIR367, CAPN14, HORMAD1, UNC13B, MSLNL, NSG1, DENND2D, STK35, TRBV20OR9-2, AL158151.3, ZNF850, ENSG00000283590,
AC119403.1, BAHCC1, CRIM1, H3C6, PSD4, ENSG00000231937, BICD1, KRT86, AC079598.1, SPAG16, NAP1L4, RPL7L1P16, SACK1F, SHOC1, KDM2B, AC138811.1, ENSG00000235859, CR559946.1, ENSG00000279509, PIPOX, KCTD21, MXD3, SRPK3, FSAF1, PRLR,
ENSG00000226200, NF2, ENSG00000267519, AGTR1, BCL7B, CDPF1, IPO5, MAEA, RPS15AP18, AMACR, ATP5ME, GOLGA8A, ENSG00000253445, CKAP4, RTKN, EPGN, PER3, PSTK, CCDC66, TTC31, ZNF513, GADD45GIP1, CCDC8, DMTF1-AS1, RNU6-1206P,
HIST1H3C, AL512604.3, TIMM23, GNA15-DT, ADORA2B, EMB, SUV39H1, PIK3R3, TMA16, SCD, VDAC1, AL592146.1, TLE4, AREL1, CDK20, ZNF879, RNF141, GPR146, ENSG00000235695, VARS2, SLC13A3, SFT2D3, MIR4458HG, LOC124903567, KNTC1,
OGA, LINC01436, TRAPPC4, TMEM11-DT, DDX11L2, PDE4A, ENSG00000233183, ZBBX, ENSG00000248235, COPS7B, SLAIN1, ITGA2B, GCSAML, TENT4B, ARFGEF1-DT, C14orf39, AC016722.1, MVB12B, AL512288.1, SLC25A5, PACRG-AS1, ALDH3A2, ENSG00000234509, KRR1, DNAJC25-GNG10,
LEKR1, ENSG00000259389, CACNA2D4, LINC01252, ZNG1B, NFE2L1, ENSG00000269680, INTS13, ACBD3, RAB10, CYP2AB1P, ENSG00000279981, LTA4H, DCK, MUS81, TTC32, EGLN3, LINC00607, WDR4, ABL2, RPS21-DT, LOC102724877, MMS22L, ENSG00000256632, FAM227A,
ATP5F1C, ZNF19, RFPL3S, ENSG00000215110, ADGRA3, PDPR, CEACAM7, AC011450.1, VANGL1, IFT27, MIR548C, PKD1-AS1, AL158835.2, SAP30-DT, TTC9C, PLEK, HOXC5, FASTKD4, GPRASP1, DVL2, GOLM2, BICD2, ENSG00000258924, CXXC4, PRR7,
ADGRG1, ZNF816-ZNF321P, SP2, AKAP13, SRSF7, ENSG00000256966, SLC39A1, LINC02420, NUBP1, RUNX3, LOC105372705, AMDHD1, UBE2E3, ITIH3, MGAT5, ZNF528-AS1, ENSG00000172186, IFT172, ENSG00000213713, ENSG00000230658, ENSG00000259060, ENSG00000279114, SUDS3, TMEM181, USP36,
ANKRD34A, ENSG00000255073, UBALD2, WDR53, CCDC163, ATF2, TTYH3, RNA5SP146, SPHK2, AAGAB, TTC23L, MLH3, ENSG00000231398, ENSG00000232369, PARVB, TRPM2, PCDHB1-AS1, ZNF48, MIR99AHG, ENSG00000259088, AP001432.1, AL138760.1, D2HGDH, ENSG00000258653, AC020913.3,
FHIP2A, ENSG00000269590, TRIR, LIG3, ENSG00000235051, ETAA1, TUBA1B, SNORA16A, CLPTM1, NACA, ENSG00000237039, MTHFD1L, MAP3K10, VWA8-AS1, COA3, ENSG00000261574, PRPF39-DT, COPS5, ENSG00000271857, PLA2G15, PAGR1, PHF14, TFAM, ZRANB2, ENSG00000268744,
WEE2-AS1, TRMO, EXOC6, SNORA80B, RF02164, METTL6, BOLA1, LIG1, STAT1, ATP5MGP7, ENSG00000271180, MALSU1, ENSG00000223745, IGFLR1, ESAM, DSP-AS1, DPY30, NUP205, MMP25, MIR3153, MIR1827, SNX27, AP000769.2, KLC1, CAP1P2,
IER3, ENSG00000237054, ENSG00000230185, TTC9-DT, FAU, LOC100130612, CDK5RAP2, CA13, CCDC181, AC018645.3, AP001178.1, TSNARE1, ZNF419, GRAMD2B, ST20-MTHFS, TSSC2, TMEM18, PSMA3-AS1, MAP3K4-AS1, ENSG00000260565, OAS1, ZFYVE21, AC008592.2, GNG5, DNM2,
AC068987.2, DRAM2, SOAT1, ENSG00000237027, NADSYN1, PJVK, SPATA20, AP3D1, FMR1, AL121906.1, TIGD5, JRK, SELENOM, SLC30A2, NAALADL2, RIPK1, ENSG00000281311, ZC3H3, LRP4-AS1, ENSG00000231643, ENSG00000228236, ZC3H12A, AC011455.1, ROM1, ARCN1,
ENSG00000246627, CTIF, KRT18, LINC00567, SPPL2A, ENSG00000250061, EPB41L4B, SLC9D1, OVGP1, RNF41, ENSG00000269304, RPS27A, DDX42, NBPF20, AL645608.1, LTN1, HCG20, MPC1L, LOC105370792, MAF, GBA1, MCRIP1, RAB32, CFAP161, ENSG00000257800,
WDR45B, SLC12A2-DT, ANXA2, TMEM248, XPO5, MASCRNA, ENSG00000281880, CYB561A3, RN7SKP9, CORO1C, AC100793.2, LINC01607, OPN4, CLK2, RPL37, CIAO2A, NUDT22, ENSG00000271361, ENSG00000256514, ENSG00000224358, HDDC3, PLCH1, GBA1LP, ENSG00000236278, MRNIP-DT,
CERS5, LOC105376060, PNPLA4, GALNT12, RGS20, ESAM-AS1, GSTA4, TOP2B, NDUFC1, SYNE1, YIPF6, MT-TY, DNAJB3, BCAT2, R3HCC1L, COL19A1, TH, RNVU1-2, ENSG00000259246, ENSG00000213999, SACK1G, EIF5A, VAMP1, CLCN5, ARLNC1,
NEU3, AL133396.2, AC074029.3, RAB4A, AL162497.1, MIA3, ITGB1BP1, COL9A2, NXN, PCOLCE, AC005921.2, AC008088.1, C4BPA, AL356488.2, ENSG00000249406, NPLOC4, KLHL11, SNHG5, LOC105370103, SEC24C, ENSG00000225981, BCR, PHF20, SCP2, NUDT19,
LINC02804, LIAS, SLC71A2, CCDC80, TP53BP2, PKD1P6, TKT, TMEM9B, MSLN, TM2D1, ERBB2, ENSG00000279599, POGLUT1, IDI2-AS1, FGF7, CRLS1, TRGVB, RNU6-42P, TACC1, SLC66A3, ADCK1, ROR2, RNF19A, NAAA, IQCH-AS1,
GGPS1, RPE, NAT1, GLYATL1-AS1, GLB1L, TANGO2, DUS2, ZNF575, ENSG00000276210, CSRNP3, SAFB2, PPARGC1A, LPCAT4, CD37, NR2F2-AS1, RNF135, HIBCH, ENSG00000239919, MIR199A1, ENSG00000278144, FBXO45, ARHGAP1, ZNF346, MT1X, NSMCE2,
RNASET2, AC008403.3, ARMCX4, GLRX2, QTGAL, CTNNA1, POLR2F, CREB1, RAB31, GLG1, ARFGAP3, AL117335.1, LINC00624, G6PC1, CLEC4OP, TRIM74, STRBP, RPL11, ELOB, TINF2, SEC14L2, ENSG00000267980, OBSL1, DOCK2, GMPR2,
MRPL20, RANGAP1, STIP1, AP004609.3, TSPAN10, PIP5K1A, CRYL1, DCAF13, OTUD6A, ZNF548, ARF6, ENSG00000248121, NUP93-DT, FBXO41, ENSG00000231920, NBEAL1, JMJD7, STEAP2-AS1, SCG3, NEU2, ENSG00000228432, TMEM131, NADK2, ENSG00000272455, POMP,
HPGD, ENSG00000277427, ZCCHC14, TXLNA, SLC25A20, AIFM2, LTB4R, FNDC10, FOXP1, PLCL1, AC018521.6, LEO1, ENSG00000163602, CEP44, VTI1B, AL732314.4, CENPW, CHPF2, RIC8A, CLU, SDCCAG8, SKA3, SMIM14-DT, ALDH2, ENSG00000272800,
LINC02985, PSENEN, AF213884.3, NOAZFP, MOCS2-DT, MT2A, ZNF23, C11orf96, ZBTB48, ZC3H7A, CAPN12, AL136115.2, AP001160.2, ENSG00000268267, ASAP2, AL132765.2, EBPL, QRICH1, LRRC14, ENSG00000167459, AC084018.1, LCN12, ZC3H6, MARF1, ZNF691-DT,
DNAH10, POLE, POLR2E, ADSS2, ENSG00000119812, EIF2A, DIS3, TMTC2, SUOX, IST1, SFR1, AC068831.6, DUOX1, CDK1, ENSG00000232480, GAN, WDR44, AL645608.7, NEK11, GRIN1, SACK1D, PLEKHB1, ENSG00000274328, VPS33B-DT, ZNF544,
PRADC1, WDR87BP, YTHDF2, ENSG00000248925, MRPL57P3, TAF9B, EAF2, NUTM1, AC020913.2, EP400P1, SLC27A4, AC011468.5, CHRNA5, COX11, GSTM4, FTO, ENSG00000229237, SNORD42B, IPO8, USP13, MIR146B, ZBTB6, AC010542.2, PRO1804, ENSG00000269469,
AC123595.2, LMNB1, MT-TQ, NT5C2, NOXO1, C3orf85, KLHL35, GRIN3A, OCIAD1, SMARCD2, ING5, BMS1P4, AL592295.4, PLEKHG2, ACCS, GTF3C2, A1BG-AS1, AL139099.4, PRRT2, ENSG00000223476, HDGFL3, ERP44, LIX1L-AS1, YEATS2, GK3,
ARL6IP4, TMED7, NFIX, ACMSD, ENSG00000224927, ENSG00000251066, RPS12P29, ID2, RPL7AP74, FLT3LG, PRTG, PLCD3, ENSG00000257199, CELF1, SPACA3, CAMSAP2, LINC01843, ENSG00000279140, MT-TL1, C16orf95, KLHL27, DCUN1D3, ZNF517, RNF187, ZSCAN12,
TEX30, WARS2-AS1, ENSG00000203761, ZNF766, AC016738.1, SEC22A, FAAP100, RMND5A, MTLN, FTH1, ENSG00000176043, IRF2BP2, ESR2, AC018692.3, ABHD17A, CDK9, HILPDA-AS1, HDHD5-AS1, EMP3, TXN2, DDX60, WASL, ZNF460, RPIA, DANCR,
PCYT1A, PRKD2, ENSG00000180221, TMEM109-DT, ABCC2, SMG7, AC114488.3, ZNF721, ADO, ZNF341-AS1, ZNF473, ENSG00000276784, DLD, MAP3K1, MINCR, GPT, COA5, RPS2P15, STRN4, ALPK1, B4GAT1, SLAIN2, NEIL1, AC010980.1, LIN54,
MIR574, ZNF852, ENSG00000278969, PBX2, PPWD1, HAMP, TLK1, CEP85, TSKU-AS1, CEP350, SARS2, PRR19, AP5M1, ENSG00000214269, ATXN7, STPG1, ERFL, SLC16A1, TUBA3C, SETD1A, MEAF6, ENSG00000258777, ENSG00000258556, CACNG7, DDX54,
AC005586.2, C19orf25, IPPK, PAICS, ENSG00000256646, OR4D7P, LINC01962, MROH8, KCTD19, ENSG00000233547, ENSG00000274322, ZFTRAF1, SARDH, NPR3, ZNF566, ZNF84, ENSG00000214812, LOC124902769, ENSG00000224579, TRCR1, POLR3F, MYH9, VTN, CILP2, FGF14,
CD44-DT, CFAP58-DT, ENSG00000225978, SLC6A9, ZFYVE26, RANBP2, ENSG00000230555, AL139120.1, DOCK9, SASS6, RARS2, ENSG00000260608, PCTP, ZNF224, SHROOM1, INIP, EHBP1L1, AC008443.4, LINC01353, TTC17, RPSAP73, LINC01370, SLC25A45, ENSG00000174840, ZNF182,
ENSG00000249056, RUFY3, MBD1, ATP6V1E2, RPL32, ZNF600, AC084824.5, CAPN7, WARS1, ENSG00000206828, MAP4K5, ENSG00000251288, ENSG00000188459, BX539320.1, ZNF823, SMPD4BP, SLC9A1, CTSB, SUCLG1, MIR142HG, USP2-AS1, CAGE1, ATP5MG, NOP10, ZSCAN21,
NOXA1, AC087388.1, THUMPD3, FOXD4L4, MAGOH-DT, SNX2, ZNF17, DHRS1, ZSWIM6, ZMIZ1, SNAPC2, CATIP-AS2, NDUFV2-AS1, SALL2, AC025271.3, CTU2, MT-TH, NDFIP2, ENSG00000271888, MRM2, GALNT2, UBE2K, RPGR, IFT81, H2AZ2,
LINC02511, SYCE1, STARD4, NECTIN3, ZNF699, HEXIM1, LINC01128, RPS23, CDC37L1, SSB, ENSG00000237263, PSORS1C1, AL392046.1, ZIC5, NEMP2-DT, ENSG00000248740, ENSG00000279522, ENSG00000267676, PCMT1, ENSG00000244560, MPPE1, P3H3, HDAC11, METTL2B, ENSG00000245552,
NDUFA12, ALG9, EFHB, NRGN, AC104184.1, LY9, ENSG00000272692, ZNF83, ZNF605, HCFC1R1, AC015936.2, ENSG00000259347, RHBDD3, AC005288.1, CSRNP2, FGFR3P6, RILPL1, ZNF503-AS2, LPP-AS2, AC090844.2, LINC00574, FLII, AC006435.3, PPP1R15B, RMND1,
TSC2, ENSG00000248795, KCNB1, ENSG00000167807, RAB7A, PALS1, ACACB, AFF3, PITPNM1, DMD, HHAT, WWC3, TNFRSF10C, PODXL, COX4I1, DCTN5, NINJ1, AL023806.1, UTP14A, HMGCL, AC135782.3, FBXO30, RNA5SP60, ANKRD40, ENSG00000248538,
SAG, H3C10, MED15P9, ENSG00000239332, SETD6, LOC100422639, EPC2, TMEM175, IL5, CDC42EP4, SERP1, LINC00426, RN7SL426P, ENSG00000256904, PPFIA3, NEK2, ENSG00000219682, CLPX, HOMEZ, SLC35D2, CNR1, USP33, EDN2, ENSG00000226652, DNAJC25,
SNHG15, PRKAB2, ENSG00000270890, LOC124904809, SEC61A1, FRS2, ENSG00000260342, MISFA, AP1AR, FCRLB, MAZ, PPIF, LINC01730, USP47, FAM50B, RPS2, UBE2Q2P13, TRAV40, CPT1C, CEP57, EMP2, NOTCH3, AC005329.2, ENSG00000215572, LOC124900269,
MED16, AKR7A2, IL6ST, ENSG00000228288, MIR6821, LOC107986277, MAK, ZNF709, SSU72-AS1, LY6K, B3GNT8, TSSC4, MIR4692, AHRR, AARS2, CHD7, SRRM1, CACNB4, STIM2-AS1, SLC25A24, HOXC8, AL392172.1, PGAP6, MGRN1, IQANK1,
SEC1P, KDM3B, SMC1A, CSTF1, TPST1, SENP5, ZDHHC3, TTK, SLC25A36, ENSG00000259338, HAAO, OTUD6B-AS1, PRH1, AL355472.2, ADD3, PMPCB, CFAP46, AC073314.1, LNX2, AL008635.1, TUBA1C, ENSG00000246982, ENSG00000230477, ENSG00000242147, ENSG00000280367,
HSP90B3P, ZNF18, MT-RNR1, GDF15, TMEM168, COPS8-DT, ARFGEF1, ENSG00000250711, AKT1S1, THOP1, MDH1B, TKFC, ENSG00000274259, POTEH, ENSG00000249019, ENSG00000270555, PFN2, MAP3K19, ENSG00000238249, TMEM59, FBXO47, PTGES2-DT, CFAP53, HAVCR2, MASP1,
ELF2, PGD, BOD1L2, PLCXD1, RDH12, SNHG3, RNA5SP481, CCDC32, EIF2B4, FBXL5, ZNF283, C3, ZNF747-DT, ENSG00000269181, ENSG00000234690, KRT13, MIR4466, AP001267.2, RPP14, ENSG00000267199, PHF10, OR7E128P, LINC01815, IPO4, ENSG00000186047,
TAF1A, PPP1R7, WDR93, AC105137.2, GNG10, ASPH, VSIG4, PRAF2, TUBB6, TRIM24, GIT1, NIBAN1, HMGB3, RAD54L, PTPN18, DNTTIP1, TAF5L, PTHLH, MTFMT, KNG1, AC084125.3, SNX15, AEBP1, ZHX2, HLX,
APOL3, ENSG00000230310, RNF144B, CHP1, SSH3, AC104758.2, NUDCD1, PLAT, ENSG00000222448, TIGD7, MT-TM, FANCA, ENSG00000262728, IFIT5, ENSG00000219201, AC084030.1, HLA-A, SNORA21, TBC1D14, MINK1, FRMD6-AS1, CASC3, TRAPPC9, RANBP3-DT, C9orf85,
ECI1-AS1, ZNF561, ENSG00000238290, MILIP, FAM149A, ENSG00000279455, PTP4A1, MIR1203, ZNRF3-AS1, LEF1, WASHC2C, RNASEH1-DT, ZBTB3, VPS35, ENSG00000256566, FIP1L1, ENSG00000268357, RBSN, AL022313.2, SMIM18, EPOR, DGUOK, RN7SL652P, FARP2, PLCZ1,
ADI1, TBC1D15, MIR3142HG, AC090826.2, ZFYVE16, CUL7, AC008764.5, AL158817.1, RARRES1, ENSG00000271600, LOC124903629, MEST, VILL, MIR181D, HSF5, EMC2, GEMIN7, GTF2H3, ENSG00000265758, LINC01686, MIR4648, ANKLE2, PGAM5, DNAJC6, NSMCE1-DT,
PPIA, MTG1, NME1, SECISBP2, GLI1, ABCA11P, ENSG00000169084, ENSG00000228998, ABCB11, LINC00896, KLHL17, ATP7A, LINC01585, PDIA2, ENSG00000235522, FBXO34, AL354836.1, UBE2C, MRPS27, AC134682.1, TRIM67, FBXO6, LYRM2, ENSG00000228274, MRTO4,
ZC3HC1, EML2-AS1, ENSG00000276538, EPC1, ENSG00000269145, PECR, FBXO33, USP15, TCEANC2, CETN3-AS1, ZNF674-AS1, HYPK, LOC100128093, TTC16, F5, ENSG00000105889, SKIC8, RNF182, ENSG00000151611, TMEM37, ARHGEF2, CCND1, CD55, AC092119.2, SUCO,
EEF1B2, TRNT1, STON2, MIR4470, FAM13B, STPG3-AS1, TJAP1, RNU4-68P, PRLHR, CTXN1, CCND2, HNRNPF, MYCBP2, PIN1-DT, AK3, ADCY10, ENSG00000257355, SLC25A42, ENSG00000116957, MOGS, METTL9, DUS1L, DDX1, KCTD10, CRNKL1,
MPDZ, TRIM65, SARM1, ZNF549, ZNF490, TRAF3, CLDN1, ZNF892, SNHG7, BFSP1, SEMA3F-AS1, ANGPTL4, SPATA1, NSMF, POT1, ZNF81, SSR4, DCAF17, RUFY2, ENSG00000228685, MDC1, AGPAT4, MTBP, FAM169BP, CASP7,
TULP4, PYY2, FBXO4, VWA1, AC009511.2, LRG1, KIAA0319L, AC003092.1, PDCL3, ELP1, OAZ2, CYP2W1, SRPRB, MIR5189, HSPA8, MTF2, NUMA1, RIOK1, ITGAX, IFT140, FBXL4, CHERP, SET, ZBTB14, TAOK3,
MIER1, PPM1B, RNU1-46P, ENSG00000257767, ELOA-AS1, ENSG00000232903, RPL29, LOC124903416, HNRNPA3, PGBD5, SERPINA1, GPC3, DAZL, BCKDHA, EEF2KMT, PRORSD1P, ENSG00000124593, CCDC86, EXTL2, PPP4R2, AL031432.3, WDR7, GTF3C4, HADHA, ENSG00000236107,
CHIC2, NDUFAB1, SLC35B4, SERF2, ENSG00000226863, PELO, NECAB3, MLLT10, ABLIM1, ASS1, ZNF542P, HLA-E, RNU6-189P, ENSG00000206145, SNORD56B, CDC42BPB, PPM1F, RGL3, CDK12, ENSG00000250159, AC093010.2, ZNHIT1, ENSG00000269954, SLC43A3, NELFB,
EML6, PDIK1L, SLC25A6, DNAJC13, AC103724.3, ENSG00000247735, RPL38, ENSG00000260249, TCP11L2, KREMEN2, RNF138, TNRC6C-AS1, AC118553.1, PRKCZ, CNTNAP1, SLC35E4, ENSG00000269721, SLC25A32, CNOT12, CD99L2, PCBD1, ANKRD36C, GTF2IRD2B, ENSG00000235816, SOX21,
ORC2, MIR1302-3, ENSG00000249920, DNAAF19, MIPEPP3, DNAAF11, ENSG00000188460, AC100775.1, ENSG00000252850, F2RL3, CYP2B7P, ZNF558, THOC6, FAM114A2, NCOA4, DEPP1, LGALS3, LINC01616, COPS3, ADNP2, NSUN5P2, MCM2, STXBP3, ENSG00000253390, SSH2,
STIM1, ALPL, RBMXL3, NCEH1, PRODH2, LOC124900329, TAF3, POU2AF1, AC017083.1, UPB1, ZNF354B, RTTN, CHURC1-FNTB, NIN, CDC20-DT, LINC01844, KRABD5, AP003068.3, SLC25A25, PRNP, AL157932.1, TRMT1, ENSG00000278997, SPTY2D1, YEATS4,
MINDY2, WAPL-DT, RNU6-249P, BRSK1, NHEJ1, PTPRR, RASAL2, TTC21B, H2AJ, ENSG00000266973, TMPRSS9, AHDC1, LINC01115, LY6G5C, ENSG00000203804, KIAA0232, SLC12A9, IRAG1-AS1, DOP1A, ZNF195, DALRD3, UBE2R2, DYNC1H1, FAM171A2, AACS,
AP001107.5, MYBPHL, EFCAB12, COA6-AS1, CPAP, RN7SL649P, POPDC2, MCM5, STX16, ENTR1, U3, TTYH2, CWC15, DIAPH1-AS1, EIF2AK3-DT, ENSG00000277422, IGF2R, FKBP1A, KLC2, OXA1L, CENPL, MAPK13, SNHG11, ENSG00000258290, ADAM9,
TLR10, CCDC117, LINC01946, RPL7P50, IL18R1, YLPM1, ENSG00000283249, KLHL6-AS1, ENSG00000249540, MIR4515, GABPB1, HPS1, SNHG12, NFKBIZ, LOC100128362, SNRPA, FABP5P5, ENSG00000282742, ENSG00000239969, EFCAB5, CKMT2-AS1, AHI1, DNASE2, ENSG00000223396, TMEM263-DT,
ENSG00000259560, STAM-DT, ENSG00000259171, ZNF687, ZNF233, C14orf180, ENTPD1-AS1, ZFHX2, CYP3A5, C9orf43, ENSG00000270775, POM121L2, SPATA46, ENSG00000176222, SLC4A7, DDX19A, MYL12-AS1, ENSG00000271784, CD99, RNU2-17P, AC009126.1, UBA6-DT, SLC2A5, GYPB, SLC38A1,
FBXO48, KPNA2, SFPQ, ENSG00000243352, TSPYL4, ST7-OT4, PRKD1, HDHD2, ARRDC3-AS1, IQGAP2, AC096745.2, TSTD3, NECAB2, TUBG2, URB2, ENSG00000249372, PITX2, SPEF1, YTHDC2, FBXO21, CDKN1A, RIPK4, RAB33B, DHX58, APCS,
TANGO6, GET3, NGLY1, AMH, PIAS4, PXN-AS1, INTS4, RALGAPA2, PELP1, ACAT2, FUT4, TMEM179, ENSG00000270024, MSRA, ENSG00000268723, TSTD2, AGK-DT, MGC16275, TSR2, BCL2L2, ENSG00000269388, TARS2, ZBTB45, ILF3, AC002470.1,
UTP23, PRDM2, CYP20A1, FUT7, DIAPH1, LPIN3, ENSG00000260170, C6orf89, SMAP1, CERS1, SIDT1, ZCCHC8, CLNK, KHK, KDM8, ENSG00000282836, NDE1, ATAT1, UFL1, TFRC, RPL23A, HSP90B1, MAGIX, SHMT2, PSMB10,
SACM1L, ATG4B, SNHG25, LINC01097, DNAJB5, PDLIM1, MIATNB, DNAJC24, ENSG00000278982, KHNYN, CBX4, ENSG00000260519, STK38L, MED18, PGPEP1, MIR3161, FHIP1A, CCR10, ENSG00000259641, C19orf38, AC064836.3, OTULINL, PPP2R1A, CHMP4B, ENSG00000282278,
CD81, DDX46, C1orf174, PICK1, AC021491.4, ZNF677, MVK, RPS13P2, AC026471.1, KIFBP, MUTYH, TNRC18, ARHGAP11B-DT, AC004908.2, LINC02987, SDK1, ATP6V0C, UBR3, ACRBP, RPLP0, PPP1R11, PSMD14-DT, RPL24, ABCC4, RPH3AL,
CHRNB1, PJA1, UBR4, SP140, AC120114.2, AP2A1, CBX8, TYW1B, ARMC1, RBAK, TRIM14, H4C16, THAP8, PRX, LINC02202, SMG6, EPS15L1, IFT20, DSTYK, SLC12A2, TMEM9, WDR82, ESF1, ENSG00000229367, AGBL2,
TDG, PDE6D, HNF4G, ENSG00000273270, MRPL33, RRAGC-DT, NEIL3, AL355472.3, LOC100507250, CUEDC1, SNORA13, ENSG00000279591, AC012313.7, ING2, HECW2, RNU6-1256P, AC034102.3, CCDC194, TMEM147-AS1, ENSG00000272869, TTC39C-AS1, FCF1, ENSG00000216331, ENSG00000227634, MBD4,
SEPTIN2, ZNF783, PAQR9, EML1, LINC01089, NEDD4L, MPZL1, TOMM40, GEMIN6, MICU1, ZNF16, TTBK2, GPR63, SLC7A2, RNU6-964P, MIR3621, ENSG00000238141, MRPL30, NFYA, PEX11A, APBB3, ENSG00000244541, YES1, SNORA48, CENPX,
BRD2, FYTTD1, AC022784.6, CLDN4, FAM3A, ENSG00000272752, ACTA2, AC093821.1, ZDHHC21, TSC22D3, PTPRK, VPS51, ENSG00000228903, ATP2B4, ELOVL5, LINC01482, ENSG00000270929, AC008735.1, KATNAL1, RRP36, ZNF230, ENSG00000232518, SLC26A6, ENSG00000231888, FOXS1,
ATF7-NPFF, USP9X, IMPACT, MIR6783, CMYA5, TESMIN, GNG2, AC007405.2, TSNAX-DT, FRMD5, SMAD7, TCEA3, SPATC1, CDC14B, LINC01484, ENSG00000230618, BISPR, KCNJ15, TMEM266, RHOBTB2, COQ10A, RNU6-1044P, EFCAB7, SUCLA2, VRTN,
PSMD14, ATG9B, LOC105370769, RAI14, ALYREF, ISY1, AC005726.5, TSLIG3C, DDAH1, USP37, MIR4632, ENSG00000261575, PCDH8, GSAP, AL031705.1, PBX1, SWI5, MRM3, LINC00635, MIR3667HG, TMEM147, AL691482.3, LINC00174, AC084864.1, GK5,
CDC42P1, SMPD4P1, EPRS1, STAG2, ANGPTL6, CCDC9, RANBP3L, PICSAR, BBX, CCDC137, ENSG00000261071, TUBB2B, B3GNT2, TSFM, ENY2, GLTC1, RPS27, RER1, ARAP1, MTMR4, DLAT, THRAP3, JADE1, KLHL12, MAP4K2,
CD2BP2, LINC00933, SCAMP1-AS1, ETF1, VARS1, HUS1B, AL807752.3, VGLL4, RFC5, FA2H, ENSG00000233313, COX7A2, FUBP3, NKIRAS2, ARFIP1, ILF3-DT, LOC127814295, ENSG00000237249, GAB2, NOSIP, LINC02366, GLS2, ZNF175, RTN4IP1P1, FLJ30679,
GPATCH4, ENSG00000215790, MTCP1, OXTR, SAYSD1, ENSG00000255875, VTI1A, SLX4IP, TTC39C, ENSG00000263219, GNAI1, IMPA1, LINC01354, PTK2B, COX5B, CLN3, ABCD1, ARL6IP1, LATS1, PITRM1, LPAR2, ENSG00000205622, SLC26A1, CSAG1, IKBKB-DT,
PDRG1, MBD3, ATG10, PACS2, LRCH3, ENSG00000248334, MAD2L1, PKP4, ZNF426-DT, FLNA, CDC6, UAP1, PCSK7, ACKR3, MIR1276, H4C2, BCAP29, SLC3A2, RNU6-664P, ENSG00000167774, IGHEP1, ALOX12B, VKORC1L1, RAB30, NAXD,
ENSG00000232909, AL109811.4, SAE1, PMS2, MRPL44, FLVCR1, EOLA1, NDST2, ENSG00000215440, RAPGEF5, CFAP57, NDUFB1, CFHR4, AC093732.2, RN7SL788P, PAK1IP1, RPS16, NAB2, NDUFA7, CPD, NKAPP1, SH3YL1, SPATA2, ZNF688, CTNNA2,
MMP17, MTFR1L, ENSG00000267764, RBMXL1, SOD2, PDE6G, INTS5, RNF24, DEFB130C, CACNB3, RBM19, LOC124904153, HPCAL1, CTDSP2, STOM, TRPM4, SCX, TMEM277P, LINC01565, AL162258.2, ENSG00000260018, BAK1, ATP2A1, HAUS2, ENSG00000213590,
ZYG11A, SUGT1P4-STRA6LP, RNA5S12, RRP8, RPS19P2, RHPN2, CSPP1, CFAP52, R3HDM2-DT, LINC01168, TTR, CACNA1A, TSPYL6, ENSG00000203414, SLC23A2, AL596188.1, SPTBN4, ENSG00000213440, SKP2, CORO1B, ENSG00000260272, AC010542.4, ENSG00000266013, HPS6, LINC01275
